Organism: Homo sapiens
Source: Enrichr library UK Biobank GWAS v1
Set type: genes mapped to variants associated with a trait
Resource: https://www.ukbiobank.ac.uk/tag/gwas/

Genes (366):
ABR, ACTL7B, ACTRT2, ADAMTS5, ADCY9, AFF1, AHNAK, AKAP11, ANKFN1, APCDD1, AQP1, ARHGAP24, ARHGAP26, ASTN2, ATAD1, ATE1, ATG7, ATP2B1, ATXN7L1, AXL, B4GALNT3, BARX1, BAZ1A, BCAS3, BICC1,
BLK, BMP4, BMP5, BMPR2, BNC2, BTG1, BTN3A2, C10orf126, C11orf58, C1D, CACNA1C, CACNA2D2, CADM1, CADPS2, CAMP, CAPZB, CBFA2T2, CBFB, CCDC170, CCDC34, CCDC91, CCND2, CD109, CDK2AP1, CDK6,
CENPW, CEP120, CFAP418, CLYBL, CMIP, COPS3, CORO6, CORT, CPED1, CREB3L1, CREB5, CRHR1, CRTC3, CSTPP1, CTNNB1, CYP19A1, DAB2, DCAKD, DDHD1, DDX18, DENND2B, DGKZ, DLEU7, DLX5, DNM3,
DNMT3A, DOCK3, DOCK9, DPP8, DST, DUSP10, E2F1, EBF1, ELMO1, ELMO3, EML6, EMP1, EN1, EPB41L2, EPN3, ERC2, ETS2, EYA1, EYA2, EYA4, FAM110D, FAM133B, FAM9B, FAT3, FBN2,
FERMT1, FGF9, FGFRL1, FHL3, FIP1L1, FKBP4, FMN2, FMNL2, FOS, FOXD1, FOXK2, FOXL1, FRMD7, FRZB, FTCDNL1, FTO, FUBP3, FZD7, GHR, GLI3, GMDS, GNG7, GPC6, GSDMC, GSS,
GTPBP1, H4C13, HAO1, HHAT, HHIP, HLA-A, HLA-C, HLA-G, HMGA2, HOXA13, HOXC9, HOXD11, HOXD12, HRH1, HSP90B1, HSPA4, IFI35, IL12RB1, IL17B, INPP5A, INSC, INSIG2, IQCF6, IRS1, IRX5,
ISL1, ITCH, ITGA1, ITGB8, JAG1, JAZF1, KCND2, KCNE2, KCNMA1, KLF8, KLHL31, KREMEN1, L3MBTL3, LARP1, LCORL, LEKR1, LINC01558, LINC01600, LINC02869, LINC02871, LINC02872, LINC02875, LINC02898, LINC02911, LITAF,
LPAR3, LPCAT2, LRATD2, LRMDA, LRP4, LRP5, LRRC1, LRRC37A2, LTBP3, MAGEH1, MARK3, MBL2, MEOX2, MEPE, MFHAS1, MICA, MIMS1, MMD, MMP14, MMP2, MPP7, MRPL28, MRPS28, MS4A4E, MSRA,
MSRB3, MYH9, NAA38, NBEAL1, NCAM1, NDP, NFIC, NGEF, NIBAN2, NMT1, NOS1AP, NPVF, NTN1, NUDT3, NUF2, OR14J1, OR5V1, OTUD4, OTUD7B, PAFAH1B1, PAGE3, PBX1, PCSK1, PDE7B, PDE8A,
PHF2, PHLDB1, PIEZO1, PKD1, PKD2L1, PKN2, PLB1, PLCG1, PLEKHM3, PLPP1, PLXDC2, PLXNB2, POLG2, POLR2F, POM121L2, PPP1CB, PPP6R2, PPP6R3, PRKCE, PRRX1, PRSS12, PSME4, PTCH1, PTPRJ, PTPRZ1,
QKI, RAB11FIP4, RAB18, RAP1GAP, RARB, RASGRF2, RBM6, REEP5, RERE, RGCC, RGS9, RHOA, RHPN2, RIPOR2, RNASEH2C, RPS6KA5, RRAGB, RREB1, RSPO3, RTN4, RUNX1, SALL1, SATB2, SBNO2, SCAND3,
SDHAF3, SEM1, SEPTIN5, SEPTIN9, SETBP1, SFRP4, SLC1A3, SLC25A20, SLC30A10, SLC38A2, SLC45A1, SLC6A4, SLC8A1, SLX4IP, SMAD3, SMAD4, SMAD7, SMARCAD1, SMG6, SMOC1, SNX16, SNX29, SOBP, SORL1, SOST,
SOX4, SOX6, SPAG9, SPEN, SPIN3, SPTBN1, SSPN, SUPT3H, SURF6, SYNE1, TBC1D1, TBX15, TCF7L2, TET2, TGFBI, TGFBR2, THAP3, TIAM2, TLE3, TMEM135, TMEM92, TNFRSF11A, TNFRSF11B, TNKS, TPCN2,
TRAM1, TRIM27, TRIM49B, TRIM71, TRMT11, TRNP1, TRPS1, TSPAN12, TSPAN9, TTC32, TULP4, UBE2E3, UBE3D, USP31, USP32, USP48, VASN, WIPF3, WLS, WNT1, WNT16, WNT2B, WNT5B, WNT7B, XKR6,
XKR9, ZBED5, ZBTB4, ZBTB40, ZEB2, ZHX3, ZNF141, ZNF169, ZNF322, ZNF438, ZNF469, ZNF484, ZNF704, ZNF789, ZNF800, ZXDB

Gene list: Heel bone mineral density T-score 78 raw
